Transcription factor: SOX30 (SRY-box transcription factor 30)
Species: Homo sapiens
Database: ChEA3 tissue library, upper GI
Content: genes co-expressed with the factor in samples of this tissue

Co-expressed genes (300):
MARK2P13 RP11-848P1.7 PTF1A ARL5AP3 OR5M14P CELA1 TARDBPP2 XXBAC-BPG637J10.3 OR4C10P LCE1E RP11-397E7.4 LRRC14B RP11-746M1.2 LHB RPRML CLC SLC25A24P2 CACNG1 OR5B15P RP11-361A23.1 RBPJL MFAP1P1 GTF3AP2 AC016561.1 FTLP18
MRPS18BP1 AC000111.4 RP11-109N23.6 AGRP RPL12P29 RP11-62H7.2 RP11-366M4.14 PCDHB17P RP11-345I18.6 AC008592.3 PRG2 IGKV1OR1-1 BSPH1 RP11-18B3.3 MTND2P40 KRT8P50 RP11-686D22.10 RPL26P9 PTP4A1P2 OR5BH1P OR6S1 BTG4 XXBAC-BPG13B8.11 XKRYP3 XKRYP6
GZMK RPL15P1 AC011753.6 RP11-410C4.1 RCC2P8 HNRNPA1P19 RHOXF1P1 RP5-934G17.6 RPL7P4 RP11-133L14.2 NHP2P2 CUBNP3 RP11-11L12.2 RP11-33I11.3 CCT5P1 AC018634.9 AC012314.19 PRSS57 RP11-63K6.1 DEFB132 RP11-745K9.2 RP11-386G11.11 RP11-452D12.1 KRT18P12 ELL2P1
PRAC1 RP11-758G22.2 MTND5P25 CCNP VTA1P2 TRAT1 RP11-534I8.1 RP11-331F4.1 CYP4F9P RP11-208C17.4 RP11-571I18.2 RP11-712B9.5 RP11-440D17.2 RPL39P6 AC009237.6 RP11-378I6.2 DMAC1P1 RPL31P47 OR2AS1P RP11-184I16.3 RP11-807C20.2 TBC1D3P4 MARK2P6 RP11-419M24.5 KRT223P
RP11-489M13.1 CES1P2 RP11-220H4.2 CH17-140K24.8 RP11-795H16.2 UQCRBP3 MRPL42P2 DEFB4B DEFB4A RP11-120K18.3 C17orf78 LTV1P1 CTAGE6 NCAPD2P1 BOLA2P3 MTND5P16 MED6P1 RP11-411B10.8 BPIFB6 KRT18P52 EEF1DP6 RP11-644F5.15 H2AB3 TRAV30 RPL7P34
ATP5MC1P4 KRT73 AVPR1B IZUMO4 NDUFB8P2 AQP12B RP11-521C10.1 LRCOL1 AC084121.14 RP11-398A8.2 KRT39 SNAP23P1 CCL15-CCL14 OR9G1 VTI1BP1 FCGR1BP CTD-2114J12.1 PRAMEF36P SYNGR4 AC022819.1 NAPSB MTND6P6 RPS12P18 TRGV9 OTOF
CRH MRPS36P3 RP11-134E15.1 RPL12P3 TMEM244 RP11-542E6.3 AGGF1P9 ETF1P3 AKAP17BP RP11-138H8.4 MTND4LP1 APOC2 CTD-2014N11.1 RP11-68L18.2 RP11-426K3.1 RP1-177A13.1 RP11-58H15.3 RP11-475I24.7 MTND4P24 CD69 PRR23B OMG C12orf71 ABCB10P4 GOLGA6C
OR51A3P PTP4A2P1 ENPP7P5 SLC6A13 RPS23P5 NEFHP1 AC074121.4 RP11-345K9.3 RP11-440D17.1 MTCO2P29 GJA5 PFN1P4 RP11-122L4.2 CTD-2119L1.1 RPSAP51 PSMC1P9 MCEMP1 DHH RP11-1113L8.6 XCL2 TMPRSS5 KRT18P9 CD3E RP11-166J22.1 MPL
TULP2 MARK2P10 PTPRCAP AC072052.7 TMEM183AP1 OR4N2 OR5J1P OXT SKOR1 RP11-455B2.9 RP11-338N12.1 MTCO3P39 SRRM5 NR2E3 NDUFA5P3 RP11-529G21.3 CFHR4 RPS21P1 TRIM64FP EIF4A1P1 ICE2P1 RP11-395A23.1 MT1XP1 HNRNPA1P15 PYDC1
TMEM247 RPL23AP62 KLF17P2 RP11-160C18.5 ZNF519P2 ELOBP4 CATSPER1 TRIM77 EIF3FP1 MYLK2 CTD-2537I9.19 SERTM2 APBB1IP RP11-702C7.1 MS4A3 GOLGA8F NDUFAB1P1 RP11-391J13.1 KRT8P44 RP11-609L3.2 RP11-415H23.4 ODF4 RP11-295H24.3 SMIM2 RPL23AP94
FABP1 CDR1 NMRK2 RP11-275F13.3 RP11-382A20.1 CTD-2134P3.2 CNGA4 KYNUP1 FTLP8 SMC1B PSMB3P2 SELL AC108448.2 CYP4F2 TRGV4 S100A12 PMM2 AQP12A DUXAP9 RP11-370B6.1 INTS4P1 AC087499.7 DUXAP3 ANKRD20A10P RP11-98D18.7
EIF4A1P12 AC007562.1 REP15 RP11-73E6.2 RP11-113I24.1 TFAP2E TMSB4XP8 CLEC9A S1PR4 OR51B6 ACRBP RPSAP17 PSMA8 GARIN4 CLEC20A CTD-2331H12.5 ATF4P1 ATF4P2 RP11-1060J15.5 AC006028.11 CPO R3HDM2P1 RPS4Y1 RARRES2P3 EXTL2P1
